RP11-177C12.1
Homo sapiens, miEAA, NPInter precursor

microRNAs (3):
hsa-mir-107, hsa-mir-150, hsa-mir-6838
